Gene set: Autoimmune myocarditis
Species: Homo sapiens
Database: Enrichr library Rare Diseases GeneRIF Gene Lists
Set type: genes associated with a disease
Resource: https://www.ncbi.nlm.nih.gov/gene/about-generif

Genes (28):
BGN CCL11 CCL2 CCL26 CD274 CD4 CD69 CTLA4 HGF HLA-DRB4 HMGB1 ICAM1 IKBKB IL6 IL7R ISG15 LCN2 MYD88 MYH6 PDCD1 SEMA4A SEMA4D TICAM1 TLR2 TLR4
TNF TSHR VSIG4
